Organism: Rattus norvegicus
Source: Gene Ontology annotations
Aspect: cellular component
Evidence codes: IBA biological aspect of ancestor; IEA electronic annotation; ISO sequence orthology

Genes annotated directly (2):
- Atf4: part of, IBA; IEA; ISO
- Atf1: part of, IEA; ISO

GO term: ATF1-ATF4 transcription factor complex
Transcription factor complex consisting of ATF1 and ATF4 subunits that is capable of binding to cAMP response element (CRE) (consensus: 5'-GTGACGT[AC][AG]-3') of the GRP78 (HSPA5) promoter. Involved in the ER stress response pathway.
Identifier: GO:1990590
Parent terms: is a RNA polymerase II transcription regulator complex
